# ZNF814 (zinc finger protein 814)

Organism: Homo sapiens
Source: ChEA3, GTEx co-expression library
Content: the 300 genes whose expression follows the factor's most closely across GTEx samples

Co-expressed genes (300):
ZNF671, ACBD6, C10orf95-AS1, KPTN, ZGLP1, TMEM175, BRICD5, RBM4B, CAPN10-DT, PPP1R3E, EME2, PRKCZ-AS1, CLDN9, ZNF547, DEF8, ZNF419, PISD, DICER1-AS1, SEPTIN10, GRIPAP1, ZNF182, ZNF211, ZNF551, CRYGS, PRANCR,
MTG2, NPRL2, ZNF862, MAMDC4, TMEM81, TMEM229B, PSPN, HINFP, ZNF776, MAPK8IP3, AFG3L1P, RAB37, PHTF1, VPS53, AP4B1, C19orf25, RBM10, ZFYVE27, TMEM120B, NDUFA6-DT, DFFB, LY6G5C, RBCK1, CTBP1, TRIM11,
ZNF692, MZF1, SUGP1, FGF17, RAD51-AS1, CTNNA1, SYNE4, DNAJC3-DT, AKAP8L, WFIKKN1, LINC01089, MATCAP1, ASIC3, SFI1, ZNF493, SNX9, ARRDC1-AS1, TRMT9B, ZNF549, AP1G2, MYT1, SMG1P7, RHBDD3, ORAI2, RAB26,
SELENOO, VARS2, ZNF789, ZNF346, UBAP1L, OSGEP, GIT2, TUBGCP6, PTOV1, MKRN7P, SLC2A11, XKR7, PHEX-AS1, TARBP2, ZNF75A, CELSR3, DENND6B, SNX7, CIAO3, PPIP5K1, SLC66A1, CCNP, MARCHF9, ZNF875, SNHG20,
NAA40, MGRN1, ZNF195, DDX56, YAP1, KCTD6, GRIN2C, SRRM3, FBXO44, NUDT16L1, LIN7A, VSX1, RPAP2, ZNF540, KLHL22, IL21R-AS1, VPS9D1, ZNF334, ZFYVE28, ATL3, KAT8, TMEM109, CARMIL3, CROCCP2, CHD7,
KCNAB3, DGCR5, MADD, TBC1D24, TMEM145, VN1R1, UNC80, MTERF4, ZFTRAF1, VPS8, RIC3, CERS5, MHENCR, PPIAL4G, CAPN10, AP3B2, TNFRSF25, ATG4B, ACAP3, SULT1A4, FLT3, KCTD2, SSPOP, SPRY3, HPCAL1,
GRIK2, CROCCP3, RGS11, ZNF506, TMEM178A, POLB, CRTC1, SAFB2, IGDCC3, BRF1, ABHD16A, CAMKK2, SS18L1, SNRNP70, TMEM266, DISP2, PCLO, CAMK2B, ZNF606, ZBTB18, TMC2, THEM4, ZNF30, ARK2C, KCNC3,
KIAA0513, QSOX2, FAM153CP, PRKRIP1, LRRC74BNL, SLC68A1, ABCB8, PAX6, CCDC175, MORN1, ZIC5, MCF2L, MEGF11, CACNA1A, CCNJL, ABHD10, GPR148, ZBTB46, ZNF605, SLC35F4, TRIM67, PRR35, MUTYH, ADCY10P1, TFAP2E,
CNPY1, KLHL3, NEIL1, NEUROD1, C20orf204, TMEM161B-DT, AMER3, ZIC2, TMEM169, PANX2, CBFA2T3, EML6, SRGAP3, RNF112, PAFAH1B3, TRIM9, LDLRAP1, RHBDL1, TOR2A, GNG12, RING1, L3MBTL1, FAM131C, GPAT4, STXBP5L,
ZNF418, ZNF248, NPIPA1, STRC, ZIC4, PPFIA4, RSU1, ZNF222, EN2, ZIC3, C3orf62, KCNK9, ZSCAN30, CAMK4, UNC79, RABL6, SMARCE1, C19orf81, PPP2R5B, SRRM4, FAM13A-AS1, LINC01567, RAB3IP, ALS2, CHN2,
ADAM22, WASH2P, SPTBN4, GABRD, CKMT1B, ABHD14A, SYT14, BARHL2, ELAVL3, ZNF780B, PKNOX1, PTPN4, SHF, CCDC88B, EPB41, MELTF-AS1, GALNT9, MMP24, CRTAM, LINC02054, SBK1, CBLN1, KMT5C, LRRC37A3, CRTAP,
ZNF767P, NRXN2, RALGPS1, FRMPD3, PPP6R2, ZNF285, FCSK, SLC8A2, GRM4, PRRT2, CLVS2, UNCX, EVL, PCNX2, CTTNBP2NL, TMEM222, YPEL4, ZNF133, TRIM46, FIZ1, GRM6, ZNF497, SEC31B, MARK3, MIR124-1HG
